Organism: Homo sapiens
Source: Alliance of Genome Resources disease annotations
Evidence codes: IAGP association of genotype and phenotype

Associated genes (1):
- YARS2 (tyrosyl-tRNA synthetase 2): implicated, IAGP

Disease: myopathy, lactic acidosis, and sideroblastic anemia 2
A myopathy, lactic acidosis, and sideroblastic anemia characterized by marked phenotypic variablity in time of onset and severity of symptoms that has material basis in homozyous or compound heterozygous mutation in YARS2 on 12p11.21.
Identifier: DOID:0111186
Synonyms: MLASA2; YARS2-RELATED CONDITION; YARS2-RELATED DISORDERS
Parent terms: is a myopathy, lactic acidosis, and sideroblastic anemia
